Organism: Danio rerio
Source: Alliance of Genome Resources disease annotations
Evidence codes: IEA electronic annotation

Associated genes (1):
- brdt (bromodomain testis associated): implicated via orthology, IEA based on BRDT (Hsa)

Disease: spermatogenic failure 21
A male infertility due to acephalic spermatozoa that is characterized by acephalic spermatozoa, reduced sperm number and impaired sperm motility that has material basis in homozygous mutation in the BRDT gene on chromosome 1p22.
Identifier: DOID:0070163
Synonyms: BRDT-RELATED CONDITION; SPGF21
Parent terms: is a autosomal recessive disease; is a male infertility due to acephalic spermatozoa
